Organism: Schizosaccharomyces pombe
Source: Gene Ontology annotations
Aspect: biological process
Evidence codes: IBA biological aspect of ancestor

Genes annotated directly (1):
- tfb5 (transcription factor TFIIH complex subunit Tfb5): involved in, IBA

GO term: nucleotide-excision repair, preincision complex assembly
The aggregation, arrangement and bonding together of proteins on DNA to form the multiprotein complex involved in damage recognition, DNA helix unwinding, and endonucleolytic cleavage at the site of DNA damage. This assembly occurs before the phosphodiester backbone of the damaged strand is cleaved 3' and 5' of the site of DNA damage.
Identifier: GO:0006294
Synonyms: nucleotide-excision repair, preincision complex formation
Parent terms: is a protein-DNA complex assembly; part of nucleotide-excision repair
